CHRD (Homo sapiens): relations recorded in MSigDB transcription factor motif sets

CHRD has its expression controlled by EGR2; HNF1A; MAZ; MTF1; MYOD1; NF1; PAX4; REPIN1; TCF3; TFAP4.